Organism: Homo sapiens
Source: Probes & Drugs

Targets (4):
- BCL2 (BCL2 apoptosis regulator): biochemical pActivity 6.17
- BCL2A1 (BCL2 related protein A1): biochemical pActivity 5.89
- BCL2L1 (BCL2 like 1): biochemical pActivity 6.48
- MCL1 (MCL1 apoptosis regulator, BCL2 family member): biochemical pActivity 6.23

Compound: PD146580
